failure of primitive streak formation
Mus musculus (genes given as human orthologs), Harmonizome dataset MPO Gene-Phenotype Associations

inability to form the epiblast ridge from which arises the germ layers of the embryo (Mammalian Phenotype Ontology, MP_0001693)

Link: http://www.informatics.jax.org/searches/Phat.cgi?id=MP:0001693
Set type: phenotype
Association: gene-phenotype associations from phenotyping studies of knockout mice
Measurement: association by various assays depending on phenotype

Genes (32):
ACVR1B, BMP4, BMPR1A, BMPR2, BPTF, BRCA1, CHD8, CRIPTO, EXT1, EXT2, FGFR1, FOXD3, HEMK2, HSP90B1, MACF1, MESD, MYL1, NFE2L1, NODAL, PIK3C3, PKNOX1, PNN, PRICKLE1, SMAD2, SMAD4,
SRF, TFAP2C, TRIM33, TSG101, TXNRD1, WLS, WNT3
